Structure: ABprpapaap
Species: Caenorhabditis elegans
Database: Alliance of Genome Resources curated wild-type expression
Description: embryonic cell
Identifier: WBbt:0006010
Parent terms: is a embryonic cell

Genes expressed here (6):
- egl-18 (Putative transcription factor egl-18): (Nematoda Life Stage, in situ reporter) PMID:11532911
- elt-6 (Transcription factor elt-6): (Nematoda Life Stage, in situ reporter) PMID:11532911
- hlh-16 (BHLH domain-containing protein): (Nematoda Life Stage, in situ reporter) PMID:26073017
- hlh-2 (Helix-loop-helix protein hlh-2): (Nematoda Life Stage, in situ reporter) PMID:26073017
- sys-1 (Beta-catenin homolog sys-1): (Nematoda Life Stage, in situ reporter) PMID:26073017
- ten-1 (EGF-like domain-containing protein;Teneurin-1;Tox-GHH domain-containing protein): (Nematoda Life Stage, in situ reporter) PMID:15936327
